Set: Q Fever
Species: Homo sapiens
Database: Harmonizome dataset DisGeNET Gene-Disease Associations
Description: A primary bacterial infectious disease that is a zoonotic infectious disease affecting multiple organs, has_material_basis_in Coxiella burnetii, which is transmitted_by inhalation of air contaminated by barnyard dust containing dried placental material, birth fluids, or excreta of infected herd animals, transmitted_by ingestion of contaminated milk, transmitted_by tick bites and transmitted_by contact with infected person. The infection has_symptom fever, has_symptom headache, has_symptom cough, has_symptom pleuritic chest pain, has_symptom myalgia and has_symptom arthralgia. (Human Disease Ontology, DOID_11100)
Link: https://www.disgenet.org/browser/0/1/0/C0034362
Set type: disease
Association: gene-disease associations curated from genetic association studies
Measurement: genetic association by data aggregation from genome-wide association and other genetic association studies

Genes (24):
- F2 (coagulation factor II, thrombin)
- CCL2 (C-C motif chemokine ligand 2)
- TNFRSF1B (TNF receptor superfamily member 1B)
- CCL5 (C-C motif chemokine ligand 5)
- MMP9 (matrix metallopeptidase 9)
- MMP1 (matrix metallopeptidase 1)
- IFNG (interferon gamma)
- HMGCR (3-hydroxy-3-methylglutaryl-CoA reductase)
- TNF (tumor necrosis factor)
- SMUG1 (single-strand-selective monofunctional uracil-DNA glycosylase 1)
- LDLR (low density lipoprotein receptor)
- FLOT1 (flotillin 1)
- SNRNP70 (small nuclear ribonucleoprotein U1 subunit 70)
- CXCL10 (C-X-C motif chemokine ligand 10)
- STAT3 (signal transducer and activator of transcription 3)
- CTNNB1 (catenin beta 1)
- CLOCK (clock circadian regulator)
- LSS (lanosterol synthase)
- RBBP8 (RB binding protein 8, endonuclease)
- ACTB (actin beta)
- DHCR24 (24-dehydrocholesterol reductase)
- NUPR1 (nuclear protein 1, transcriptional regulator)
- IL10 (interleukin 10)
- EEF1A2 (eukaryotic translation elongation factor 1 alpha 2)
